hereditary desmoid disease
Xenopus laevis, Alliance of Genome Resources disease annotations

A syndrome characterized by extraintestinal manifestation of familial adenomatous polyposis that has material basis in in some cases by extreme 3' mutation in APC on 5q22.2.

Identifier: DOID:0111349
Synonyms: desmoid tumor caused by somatic mutation; familial infiltrative fibromatosis; FIF
Parent terms: is a familial adenomatous polyposis; is a Abdominal Neoplasms; is a Aggressive Fibromatosis
Evidence codes: IEA electronic annotation

Associated genes (2):
- apc.L (adenomatous polyposis coli L homeolog): implicated via orthology, IEA based on APC (Hsa)
- apc.S (adenomatous polyposis coli S homeolog): implicated via orthology, IEA based on APC (Hsa)
